Organism: Homo sapiens
Source: Human Phenotype Ontology gene annotations

Genes with this phenotype in their diseases (62):
- ATXN8OS (ATXN8 opposite strand lncRNA): Spinocerebellar ataxia type 8 (ORPHA:98760, frequent)
- SMARCB1 (SWI/SNF related BAF chromatin remodeling complex subunit B1): Meningioma (ORPHA:2495, frequent)
- WDR11 (WD repeat domain 11): Normosmic congenital hypogonadotropic hypogonadism (ORPHA:432, very frequent)
- NHLH2 (nescient helix-loop-helix 2): Normosmic congenital hypogonadotropic hypogonadism (ORPHA:432, very frequent)
- NAA60 (N-alpha-acetyltransferase 60, NatF catalytic subunit): Bilateral striopallidodentate calcinosis (ORPHA:1980, occasional)
- SLC20A2 (solute carrier family 20 member 2): Bilateral striopallidodentate calcinosis (ORPHA:1980, occasional)
- FGF8 (fibroblast growth factor 8): Normosmic congenital hypogonadotropic hypogonadism (ORPHA:432, very frequent)
- HFE (homeostatic iron regulator): hemochromatosis type 1 (OMIM:235200)
- ATXN8 (ataxin 8): Spinocerebellar ataxia type 8 (ORPHA:98760, frequent)
- PDGFB (platelet derived growth factor subunit B): Bilateral striopallidodentate calcinosis (ORPHA:1980, occasional); Meningioma (ORPHA:2495, frequent)
- TFR2 (transferrin receptor 2): hemochromatosis type 3 (OMIM:604250); TFR2-related hemochromatosis (ORPHA:225123, occasional)
- CMPK2 (cytidine/uridine monophosphate kinase 2): Bilateral striopallidodentate calcinosis (ORPHA:1980, occasional)
- GNRH1 (gonadotropin releasing hormone 1): Normosmic congenital hypogonadotropic hypogonadism (ORPHA:432, very frequent)
- SUFU (SUFU negative regulator of hedgehog signaling): Meningioma (ORPHA:2495, frequent)
- TERT (telomerase reverse transcriptase): Meningioma (ORPHA:2495, frequent)
- ABCD1 (ATP binding cassette subfamily D member 1): adrenoleukodystrophy (OMIM:300100)
- COQ2 (coenzyme Q2, polyprenyltransferase): multiple system atrophy (OMIM:146500)
- BAP1 (BRCA1 associated deubiquitinase 1): Meningioma (ORPHA:2495, frequent)
- GNRHR (gonadotropin releasing hormone receptor): Normosmic congenital hypogonadotropic hypogonadism (ORPHA:432, very frequent)
- RRP12 (ribosomal RNA processing 12 homolog): Bilateral striopallidodentate calcinosis (ORPHA:1980, occasional)
- GPR101 (G protein-coupled receptor 101): Acromegaly (ORPHA:963, occasional)
- TACR3 (tachykinin receptor 3): Normosmic congenital hypogonadotropic hypogonadism (ORPHA:432, very frequent)
- DUSP6 (dual specificity phosphatase 6): Normosmic congenital hypogonadotropic hypogonadism (ORPHA:432, very frequent)
- FGFR1 (fibroblast growth factor receptor 1): Normosmic congenital hypogonadotropic hypogonadism (ORPHA:432, very frequent)
- SMARCE1 (SWI/SNF related BAF chromatin remodeling complex subunit E1): Meningioma (ORPHA:2495, frequent)
- XPR1 (xenotropic and polytropic retrovirus receptor 1): Bilateral striopallidodentate calcinosis (ORPHA:1980, occasional)
- FMR1 (fragile X messenger ribonucleoprotein 1): Fragile X-associated tremor/ataxia syndrome (ORPHA:93256, frequent); fragile X-associated tremor/ataxia syndrome (OMIM:300623, 5/5)
- AKT1 (AKT serine/threonine kinase 1): Meningioma (ORPHA:2495, frequent)
- MYORG (myogenesis regulating glycosidase): Bilateral striopallidodentate calcinosis (ORPHA:1980, occasional)
- KISS1R (KISS1 receptor): Normosmic congenital hypogonadotropic hypogonadism (ORPHA:432, very frequent)
- HJV (hemojuvelin BMP co-receptor): HJV or HAMP-related hemochromatosis (ORPHA:79230, frequent)
- BMP2 (bone morphogenetic protein 2): hemochromatosis type 1 (OMIM:235200)
- PDGFRB (platelet derived growth factor receptor beta): Bilateral striopallidodentate calcinosis (ORPHA:1980, occasional)
- SLC40A1 (solute carrier family 40 member 1): hemochromatosis type 4 (OMIM:606069)
- CACNA1G (calcium voltage-gated channel subunit alpha1 G): Spinocerebellar ataxia type 42 (ORPHA:458803, occasional)
- MEN1 (menin 1): Multiple endocrine neoplasia type 1 (ORPHA:652, frequent); Prolactinoma (ORPHA:2965, very frequent)
- GUCY1A1 (guanylate cyclase 1 soluble subunit alpha 1): Moyamoya disease with early-onset achalasia (OMIM:615750)
- HAMP (hepcidin antimicrobial peptide): HJV or HAMP-related hemochromatosis (ORPHA:79230, frequent)
- TRAF7 (TNF receptor associated factor 7): Meningioma (ORPHA:2495, frequent)
- AIP (AHR interacting HSP90 co-chaperone): Acromegaly (ORPHA:963, occasional); Prolactinoma (ORPHA:2965, very frequent)
- SPRY4 (sprouty RTK signaling antagonist 4): Normosmic congenital hypogonadotropic hypogonadism (ORPHA:432, very frequent)
- CDH23 (cadherin related 23): TSH-secreting pituitary adenoma (ORPHA:91347, frequent); Prolactinoma (ORPHA:2965, very frequent)
- CDKN1B (cyclin dependent kinase inhibitor 1B): Multiple endocrine neoplasia type 1 (ORPHA:652, frequent)
- HEXB (hexosaminidase subunit beta): Sandhoff disease (OMIM:268800)
- SACS (sacsin molecular chaperone): Autosomal recessive spastic ataxia of Charlevoix-Saguenay (ORPHA:98, very rare)
- PIK3CA (phosphatidylinositol-4,5-bisphosphate 3-kinase catalytic subunit alpha): Meningioma (ORPHA:2495, frequent)
- NF2 (NF2, moesin-ezrin-radixin like (MERLIN) tumor suppressor): Meningioma (ORPHA:2495, frequent)
- NSMF (NMDA receptor synaptonuclear signaling and neuronal migration factor): Normosmic congenital hypogonadotropic hypogonadism (ORPHA:432, very frequent)
- PROKR2 (prokineticin receptor 2): Normosmic congenital hypogonadotropic hypogonadism (ORPHA:432, very frequent)
- PROK2 (prokineticin 2): Normosmic congenital hypogonadotropic hypogonadism (ORPHA:432, very frequent)
- FGF17 (fibroblast growth factor 17): Normosmic congenital hypogonadotropic hypogonadism (ORPHA:432, very frequent)
- PIGA (phosphatidylinositol glycan anchor biosynthesis class A): Paroxysmal nocturnal hemoglobinuria (ORPHA:447, occasional)
- JAM2 (junctional adhesion molecule 2): Bilateral striopallidodentate calcinosis (ORPHA:1980, occasional)
- KISS1 (KiSS-1 metastasis suppressor): Normosmic congenital hypogonadotropic hypogonadism (ORPHA:432, very frequent)
- LMNB1 (lamin B1): Adult-onset autosomal dominant leukodystrophy (ORPHA:99027, occasional)
- EMX2 (empty spiracles homeobox 2): Normosmic congenital hypogonadotropic hypogonadism (ORPHA:432, very frequent)
- SMO (smoothened, frizzled class receptor): Meningioma (ORPHA:2495, frequent)
- TTR (transthyretin): amyloidosis, hereditary systemic 1 (OMIM:105210); ATTRV30M amyloidosis (ORPHA:85447, frequent)
- HS6ST1 (heparan sulfate 6-O-sulfotransferase 1): Normosmic congenital hypogonadotropic hypogonadism (ORPHA:432, very frequent)
- CDKN2B (cyclin dependent kinase inhibitor 2B): Multiple endocrine neoplasia type 1 (ORPHA:652, frequent)
- TAC3 (tachykinin precursor 3): Normosmic congenital hypogonadotropic hypogonadism (ORPHA:432, very frequent)
- CHD7 (chromodomain helicase DNA binding protein 7): Normosmic congenital hypogonadotropic hypogonadism (ORPHA:432, very frequent)

Phenotype: Impotence
Inability to develop or maintain an erection of the penis.
Identifier: HP:0000802
Synonyms: Difficulty getting a full erection; Difficulty getting an erection
Parent terms: is a Erectile dysfunction
